Structure: germ line (part 2 of 2)
Species: Caenorhabditis elegans
Database: Alliance of Genome Resources curated wild-type expression
Description: cell line which early in development becomes differentiated from the remaining somatic cell line, and alone has the potential to undergo meiosis and form gametes.
Identifier: WBbt:0005784
Parent terms: is a Tissue; part of reproductive system

Genes expressed here, continued:
- lsm-4: (Nematoda Life Stage, in situ reporter) PMID:26150554
- lst-1: (newly molted young adult hermaphrodite Ce, expression assay) PMID:29232700; (Nematoda Life Stage, RNA in situ) PMID:24567412
- lsy-27: (adult Ce, in situ reporter) PMID:22901814
- mai-2: (all stages Ce, in situ reporter) PMID:28829773
- math-33: (Nematoda Life Stage, immunohistochemistry) PMID:23209443
- mau-8 (Phosducin domain-containing protein): (Nematoda Life Stage, immunohistochemistry) PMID:16580661
- mcm-3: (Nematoda Life Stage, in situ reporter) PMID:29695611
- mdf-2: (Nematoda Life Stage, immunohistochemistry) PMID:10587648
- meg-1: (Nematoda Life Stage, RNA in situ) PMID:18202375
- meg-2: (Nematoda Life Stage, RNA in situ) PMID:18202375
- mei-1: (Nematoda Life Stage, immunohistochemistry) PMID:17878235
- mei-2: (Nematoda Life Stage, in situ reporter) PMID:37497182
- mel-26: (Nematoda Life Stage, immunohistochemistry) PMID:17878235
- mel-46: (Nematoda Life Stage, immunohistochemistry) PMID:19534797
- mep-1: (Nematoda Life Stage, immunohistochemistry) PMID:12088146; (Nematoda Life Stage, northern) PMID:12088146
- mes-1: (Nematoda Life Stage, expression assay) PMID:29348144
- mes-2: (Nematoda Life Stage, immunohistochemistry) PMID:9609829; (Nematoda Life Stage, northern) PMID:9609829; 1 more
- mes-3: (Nematoda Life Stage, RNA in situ) PMID:16854972; (Nematoda Life Stage, immunohistochemistry) PMID:11729149
- mes-4 (Histone-lysine N-methyltransferase mes-4): (Nematoda Life Stage, RNA in situ) PMID:29702639; (Nematoda Life Stage, immunohistochemistry) PMID:12077420
- mes-6: (Nematoda Life Stage, immunohistochemistry) PMID:9609830
- mesp-1: (Nematoda Life Stage, RNA in situ) PMID:16854972; (Nematoda Life Stage, in situ reporter) PMID:37497182
- met-1: (Nematoda Life Stage, RNA in situ) PMID:29702639
- met-2: (Nematoda Life Stage, expression assay) PMID:30794539; (Nematoda Life Stage, immunohistochemistry) PMID:30794539; 1 more
- mett-10: (Nematoda Life Stage, in situ reporter) PMID:19752194; (Nematoda Life Stage, in situ reporter) PMID:19596901
- mex-1: (Nematoda Life Stage, RNA in situ) PMID:16854972; (Nematoda Life Stage, in situ reporter) PMID:21968099
- mex-3: (Nematoda Life Stage, in situ reporter) PMID:27294288
- mex-5: (Nematoda Life Stage, RNA in situ) PMID:16854972
- mex-6: (Nematoda Life Stage, RNA in situ) PMID:16854972
- mig-32: (Nematoda Life Stage, RT-PCR) PMID:14755799
- mig-39: (Nematoda Life Stage, immunohistochemistry) PMID:25446539
- mina-1: (Nematoda Life Stage, in situ reporter) PMID:30728462
- mir-228: (Nematoda Life Stage, RNA in situ) PMID:30245155
- mir-35: (Nematoda Life Stage, northern) PMID:12672692
- mir-36: (Nematoda Life Stage, northern) PMID:12672692
- mir-37: (Nematoda Life Stage, northern) PMID:12672692
- mir-38: (Nematoda Life Stage, northern) PMID:12672692
- mir-39: (Nematoda Life Stage, northern) PMID:12672692
- mir-40: (Nematoda Life Stage, northern) PMID:12672692
- mir-43: (Nematoda Life Stage, northern) PMID:12672692
- mog-3: (Nematoda Life Stage, immunohistochemistry) PMID:20478293
- morc-1: (Nematoda Life Stage, expression assay) PMID:28535375
- mpk-1: (Nematoda Life Stage, RT-PCR) PMID:18166083; (Nematoda Life Stage, immunohistochemistry) PMID:18073423; 1 more
- mre-11: (Nematoda Life Stage, expression assay) PMID:29472245; (Nematoda Life Stage, in situ reporter) PMID:22705849
- mrg-1: (Nematoda Life Stage, immunohistochemistry) PMID:17215300
- mtr-4: (adult Ce, expression assay) PMID:33055090
- mut-14: (Nematoda Life Stage, in situ reporter) PMID:22713602
- mut-15: (Nematoda Life Stage, in situ reporter) PMID:22713602
- mut-16: (Nematoda Life Stage, in situ reporter) PMID:30036386; (Nematoda Life Stage, in situ reporter) PMID:22713602
- mut-7: (Nematoda Life Stage, in situ reporter) PMID:22713602
- mys-2: (Nematoda Life Stage, RNA in situ) PMID:16854972
- nasp-2: (Nematoda Life Stage, RNA in situ) PMID:16854972
- nath-10: (L4 larva Ce, RNA in situ) PMID:34084768
- ncam-1: (all stages Ce, expression assay) PMID:32632143
- neg-1: (adult Ce, in situ reporter) PMID:26096734
- nfyb-1: (all stages Ce, expression assay) PMID:32694663
- nhl-2: (proliferating embryo Ce, expression assay) PMID:28279983
- nhr-114: (Nematoda Life Stage, RNA in situ) PMID:23499532
- nhr-2: (Nematoda Life Stage, northern) PMID:9133437
- nmy-2: (Nematoda Life Stage, in situ reporter) PMID:23370148; (Nematoda Life Stage, immunohistochemistry) PMID:15930113
- nos-3: (Nematoda Life Stage, immunohistochemistry) PMID:10508609
- npp-11: (adult hermaphrodite Ce, in situ reporter) PMID:22901814
- nra-4: (Nematoda Life Stage, RNA in situ) PMID:16854972
- nrde-2: (Nematoda Life Stage, expression assay) PMID:33055090
- nrde-3: (Nematoda Life Stage, expression assay) PMID:36790166
- nuo-6 (NADH dehydrogenase): (Nematoda Life Stage, in situ reporter) PMID:20346072
- oef-1 (C2H2-type domain-containing protein): (postembryonic Ce, in situ reporter) PMID:22901814
- oma-2 (CCCH-type zinc finger protein oma-2): (Nematoda Life Stage, RNA in situ) PMID:16854972
- orc-1: (Nematoda Life Stage, expression assay) PMID:28576864
- pan-1 (P-granule-associated novel protein 1): (Nematoda Life Stage, immunohistochemistry) PMID:22342905; (Nematoda Life Stage, RNA in situ) PMID:22342905
- par-1: (Nematoda Life Stage, immunohistochemistry) PMID:7758115; (embryo Ce, expression assay) PMID:30814118
- par-2: (Nematoda Life Stage, RT-PCR) PMID:14755799; (Nematoda Life Stage, immunohistochemistry) PMID:8898221
- parn-1 (3'-5' exoribonuclease parn-1): (adult Ce, RT-PCR) PMID:26919432; (L2 larva Ce, RT-PCR) PMID:26919432; 3 more
- pas-1: (Nematoda Life Stage, expression assay) PMID:29540500
- pas-5: (Nematoda Life Stage, in situ reporter) PMID:21930893
- pcmd-1: (Nematoda Life Stage, RNA in situ) PMID:16854972
- pcn-1: (Nematoda Life Stage, in situ reporter) PMID:32550379
- pdi-2: (Nematoda Life Stage, RNA in situ) PMID:16854972
- peb-1: (Nematoda Life Stage, immunohistochemistry) PMID:11203704
- pezo-1: (all stages Ce, expression assay) PMID:32490809
- pfk-1.1: (Nematoda Life Stage, RNA in situ) PMID:16854972
- pges-2: (Nematoda Life Stage, immunohistochemistry) PMID:31485561
- pgl-1: (Nematoda Life Stage, in situ reporter) PMID:32550433; (Nematoda Life Stage, immunohistochemistry) PMID:15238518
- pgl-2: (Nematoda Life Stage, immunohistochemistry) PMID:15238518
- pgl-3: (Nematoda Life Stage, immunohistochemistry) PMID:15238518
- pha-2: (adult Ce, in situ reporter) PMID:22901814
- pid-3: (Nematoda Life Stage, in situ reporter) PMID:31147388
- pie-1 (Pharynx and intestine in excess protein 1): (Nematoda Life Stage, immunohistochemistry) PMID:8751440; (Nematoda Life Stage, immunohistochemistry) PMID:9705228
- pitr-1: (Nematoda Life Stage, expression assay) PMID:27449055
- plin-1: (Nematoda Life Stage, RNA in situ) PMID:16854972
- plk-1: (Nematoda Life Stage, immunohistochemistry) PMID:22018922
- plk-2: (Nematoda Life Stage, immunohistochemistry) PMID:22018922
- plp-1 (Transcriptional activator plp-1): (Nematoda Life Stage, immunohistochemistry) PMID:33051256; (Nematoda Life Stage, in situ reporter) PMID:33051256
- pmk-1: (Nematoda Life Stage, immunohistochemistry) PMID:26322678
- pos-1: (Nematoda Life Stage, RNA in situ) PMID:16854972; (Nematoda Life Stage, in situ reporter) PMID:37497182
- ppw-1: (Nematoda Life Stage, expression assay) PMID:36790166
- ppw-2: (Nematoda Life Stage, expression assay) PMID:36790166
- prde-1: (Nematoda Life Stage, immunohistochemistry) PMID:24696457; (adult Ce, expression assay) PMID:29567645; 1 more
- prg-1: (Nematoda Life Stage, in situ reporter) PMID:18501605; (Nematoda Life Stage, western) PMID:18571452; 3 more
- prg-2: (Nematoda Life Stage, RT-PCR) PMID:18571451
- prp-8: (Nematoda Life Stage, RNA in situ) PMID:18945809
- puf-3: (Nematoda Life Stage, RNA in situ) PMID:16854972
- puf-5: (Nematoda Life Stage, immunohistochemistry) PMID:17234175; (Nematoda Life Stage, in situ reporter) PMID:37497182; 1 more
- puf-8: (Nematoda Life Stage, northern) PMID:12546787; (Nematoda Life Stage, in situ reporter) PMID:19100255
- pup-2: (Nematoda Life Stage, in situ reporter) PMID:30305273
- pygl-1: (Nematoda Life Stage, RNA in situ) PMID:16854972
- R05H5.3: (Nematoda Life Stage, RNA in situ) PMID:16854972
- R12C12.5: (Nematoda Life Stage, RNA in situ) PMID:16854972
- ral-1: (Nematoda Life Stage, expression assay) PMID:30184501
- rap-1: (Nematoda Life Stage, in situ reporter) PMID:26044593
- rbx-1: (Nematoda Life Stage, RT-PCR) PMID:14755799; (Nematoda Life Stage, RT-PCR) PMID:14622138
- rcat-1: (adult Ce, in situ reporter) PMID:22901814
- rcq-5 (ATP-dependent DNA helicase): (Nematoda Life Stage, immunohistochemistry) PMID:14642561
- rde-12: (Nematoda Life Stage, in situ reporter) PMID:24684930; (Nematoda Life Stage, in situ reporter) PMID:24684931
- rde-2: (Nematoda Life Stage, in situ reporter) PMID:22713602
- rde-3: (Nematoda Life Stage, in situ reporter) PMID:22713602
- rde-8: (Nematoda Life Stage, in situ reporter) PMID:25635455
- rec-8: (Nematoda Life Stage, expression assay) PMID:37254814
- rei-1: (Nematoda Life Stage, in situ reporter) PMID:26506309
- rfp-1: (Nematoda Life Stage, immunohistochemistry) PMID:14732404
- rga-3: (Nematoda Life Stage, RNA in situ) PMID:17728351
- rga-4: (Nematoda Life Stage, RNA in situ) PMID:17728351
- rgr-1: (Nematoda Life Stage, immunohistochemistry) PMID:12089139
- rha-1 (ATP-dependent RNA helicase A;RNA helicase): (Nematoda Life Stage, RT-PCR) PMID:15817227
- rho-1: (Nematoda Life Stage, in situ reporter) PMID:23370148
- ric-8: (Nematoda Life Stage, immunohistochemistry) PMID:10985349
- rmd-1: (Nematoda Life Stage, RNA in situ) PMID:16854972
- rme-1: (Nematoda Life Stage, immunohistochemistry) PMID:11389442
- rme-2: (Nematoda Life Stage, RNA in situ) PMID:16854972
- rnp-4: (Nematoda Life Stage, in situ reporter) PMID:14706697
- rnp-8: (Nematoda Life Stage, RNA in situ) PMID:19460348; (Nematoda Life Stage, RT-PCR) PMID:19460348; 2 more
- rog-1: (Nematoda Life Stage, RT-PCR) PMID:17352744
- rpa-1: (Nematoda Life Stage, RNA in situ) PMID:10611331
- rpl-11.1: (Nematoda Life Stage, RNA in situ) PMID:15687263
- rpl-27A: (Nematoda Life Stage, in situ reporter) PMID:37497182
- rpl-7: (Nematoda Life Stage, in situ reporter) PMID:37497182
- rplp-0: (Nematoda Life Stage, in situ reporter) PMID:37497182
- rpom-1: (Nematoda Life Stage, in situ reporter) PMID:31217501
- rsr-2: (Nematoda Life Stage, RNA in situ) PMID:23754964
- sacy-1: (Nematoda Life Stage, expression assay) PMID:32060018; (Nematoda Life Stage, in situ reporter) PMID:22887816; 1 more
- sax-7: (Nematoda Life Stage, immunohistochemistry) PMID:11502758
- scc-1: (Nematoda Life Stage, immunohistochemistry) PMID:12808038; (Nematoda Life Stage, immunohistochemistry) PMID:11390355
- scrm-1: (Nematoda Life Stage, immunohistochemistry) PMID:17401362
- sdc-3: (Nematoda Life Stage, immunohistochemistry) PMID:9056777
- sec-61.G: (Nematoda Life Stage, RNA in situ) PMID:8707849
- set-1: (Nematoda Life Stage, RNA in situ) PMID:29702639
- set-12 (SET domain-containing protein): (Nematoda Life Stage, RNA in situ) PMID:29702639
- set-14: (Nematoda Life Stage, RNA in situ) PMID:29702639
- set-16: (Nematoda Life Stage, RNA in situ) PMID:29702639
- set-17: (Nematoda Life Stage, RNA in situ) PMID:29702639
- set-2: (Nematoda Life Stage, RNA in situ) PMID:29702639; (Nematoda Life Stage, in situ reporter) PMID:27294288; 1 more
- set-21: (Nematoda Life Stage, RNA in situ) PMID:29702639
- set-22: (Nematoda Life Stage, RNA in situ) PMID:29702639
- set-23: (Nematoda Life Stage, RNA in situ) PMID:29702639
- set-24: (Nematoda Life Stage, RNA in situ) PMID:29702639
- set-25: (newly molted young adult hermaphrodite Ce, in situ reporter) PMID:36125117; (L2 larva Ce, expression assay) PMID:30463020; 5 more
- set-26: (Nematoda Life Stage, RNA in situ) PMID:29702639
- set-27 (protein-histidine N-methyltransferase): (Nematoda Life Stage, RNA in situ) PMID:29702639
- set-28: (Nematoda Life Stage, RNA in situ) PMID:29702639
- set-29: (Nematoda Life Stage, RNA in situ) PMID:29702639
- set-3: (Nematoda Life Stage, RNA in situ) PMID:29702639
- set-31: (Nematoda Life Stage, RNA in situ) PMID:29702639
- set-32: (Nematoda Life Stage, RNA in situ) PMID:29702639; (L2 larva Ce, expression assay) PMID:30463020; 5 more
- set-4: (Nematoda Life Stage, RNA in situ) PMID:29702639
- set-5: (Nematoda Life Stage, RNA in situ) PMID:29702639
- set-9: (Nematoda Life Stage, immunohistochemistry) PMID:22212395; (Nematoda Life Stage, expression assay) PMID:29714684
- sid-1: (Nematoda Life Stage, RT-PCR) PMID:28212751
- skn-1: (Nematoda Life Stage, RNA in situ) PMID:7607073
- slc-36.1 (Amino acid transporter transmembrane domain-containing protein): (Nematoda Life Stage, expression assay) PMID:31235480
- sld-2: (Nematoda Life Stage, in situ reporter) PMID:24535824
- smc-5 (Structural maintenance of chromosomes protein 5): (Nematoda Life Stage, immunohistochemistry) PMID:20661436
- smc-6: (Nematoda Life Stage, immunohistochemistry) PMID:20661436
- smcl-1: (Nematoda Life Stage, in situ reporter) PMID:28301465
- smo-1: (Nematoda Life Stage, immunohistochemistry) PMID:29472245
- smrc-1: (Nematoda Life Stage, expression assay) PMID:30794539
- smu-1: (Nematoda Life Stage, in situ reporter) PMID:11438655
- snf-10: (Nematoda Life Stage, in situ reporter) PMID:24929237
- snfc-5: (L4 larva Ce, in situ reporter) PMID:22901814
- snpc-4: (all stages Ce, in situ reporter) PMID:25373775
- snr-1: (Nematoda Life Stage, in situ reporter) PMID:16254074
- spc-1: (Nematoda Life Stage, in situ reporter) PMID:22901814
- spd-2: (adult Ce, in situ reporter) PMID:25360893
- spe-36: (Nematoda Life Stage, expression assay) PMID:37453426
- spe-44: (Nematoda Life Stage, RNA in situ) PMID:22570621; (Nematoda Life Stage, RT-PCR) PMID:22570621; 2 more
- spg-7: (Nematoda Life Stage, RNA in situ) PMID:16854972
- spn-4: (Nematoda Life Stage, in situ reporter) PMID:21968099; (Nematoda Life Stage, RNA in situ) PMID:16854972; 1 more
- spr-5: (Nematoda Life Stage, immunohistochemistry) PMID:19379696
- sqv-4: (Nematoda Life Stage, RNA in situ) PMID:16854972
- sth-1: (Nematoda Life Stage, in situ reporter) PMID:15808856
- such-1: (Nematoda Life Stage, in situ reporter) PMID:20944012
- sun-1 (Sun domain-containing protein 1): (Nematoda Life Stage, immunohistochemistry) PMID:15100407
- sup-17: (all stages Ce, expression assay) PMID:28068334
- sup-26: (Nematoda Life Stage, expression assay) PMID:28279983
- sut-2: (Nematoda Life Stage, immunohistochemistry) PMID:19273536; (Nematoda Life Stage, in situ reporter) PMID:19273536; 1 more
- sygl-1: (newly molted young adult hermaphrodite Ce, expression assay) PMID:29232700; (Nematoda Life Stage, RNA in situ) PMID:24567412
- syp-1: (Nematoda Life Stage, immunohistochemistry) PMID:12231631; (L4 larva Ce, in situ reporter) PMID:22901814; 1 more
- syp-2: (adult hermaphrodite Ce, in situ reporter) PMID:22901814
- syp-5: (Nematoda Life Stage, immunohistochemistry) PMID:32211899; (Nematoda Life Stage, immunohistochemistry) PMID:32211900; 1 more
- syp-6: (Nematoda Life Stage, immunohistochemistry) PMID:32211899; (Nematoda Life Stage, expression assay) PMID:32211900
- T01C3.3: (Nematoda Life Stage, RNA in situ) PMID:16854972
- T04D3.5: (Nematoda Life Stage, RNA in situ) PMID:16854972
- T05F1.2: (Nematoda Life Stage, RNA in situ) PMID:16854972
- T05H10.1: (Nematoda Life Stage, immunohistochemistry) PMID:23209443
- T19H12.2 (Acidic leucine-rich nuclear phosphoprotein 32-related protein 2): (Nematoda Life Stage, RNA in situ) PMID:16854972
- T21C9.13: (Nematoda Life Stage, RNA in situ) PMID:16854972
- tam-1: (Nematoda Life Stage, immunohistochemistry) PMID:10580003; (Nematoda Life Stage, RT-PCR) PMID:14755799
- tax-6: (Nematoda Life Stage, in situ reporter) PMID:15359118
- tba-1: (Nematoda Life Stage, immunohistochemistry) PMID:7742369
- tba-8: (Nematoda Life Stage, RNA in situ) PMID:7581456
- tbb-2 (Tubulin beta-2 chain): (Nematoda Life Stage, immunohistochemistry) PMID:14565976
- tdpt-1: (Nematoda Life Stage, expression assay) PMID:35622466
- tfg-1: (Nematoda Life Stage, immunohistochemistry) PMID:21478858
- tiar-1: (Nematoda Life Stage, in situ reporter) PMID:23913578; (Nematoda Life Stage, expression assay) PMID:26865701; 1 more
- tlf-1: (Nematoda Life Stage, immunohistochemistry) PMID:11030349
- tlk-1 (Protein kinase domain-containing protein;Serine/threonine-protein kinase tousled-like 1): (Nematoda Life Stage, immunohistochemistry) PMID:14614817
- tofu-1: (Nematoda Life Stage, in situ reporter) PMID:31216475
- tofu-2 (Schlafen-like protein 2): (Nematoda Life Stage, in situ reporter) PMID:31216475
- tofu-6: (Nematoda Life Stage, RT-PCR) PMID:17171368; (Nematoda Life Stage, in situ reporter) PMID:31147388; 1 more
- top-1: (Nematoda Life Stage, in situ reporter) PMID:22452997
- top-2: (Nematoda Life Stage, immunohistochemistry) PMID:27707787
- tra-1: (Nematoda Life Stage, immunohistochemistry) PMID:11703944
- tra-2: (Nematoda Life Stage, northern) PMID:8402916
- trcs-1: (Nematoda Life Stage, RNA in situ) PMID:16854972
- trr-1: (Nematoda Life Stage, immunohistochemistry) PMID:15068795
- try-1: (Nematoda Life Stage, RNA in situ) PMID:16854972
- tsp-12: (all stages Ce, expression assay) PMID:28068334
- tsp-14: (Nematoda Life Stage, expression assay) PMID:31988138; (Nematoda Life Stage, in situ reporter) PMID:35089916
- uba-1: (Nematoda Life Stage, RNA in situ) PMID:18636104
- ubc-16: (Nematoda Life Stage, in situ reporter) PMID:21968099
- ubc-18: (Nematoda Life Stage, in situ reporter) PMID:21968099
- ubc-6: (Nematoda Life Stage, in situ reporter) PMID:21968099
- ubc-9: (Nematoda Life Stage, expression assay) PMID:29472245
- uev-1 (Ubiquitin-conjugating enzyme E2 ): (Nematoda Life Stage, in situ reporter) PMID:21968099
- uggt-1: (Nematoda Life Stage, RNA in situ) PMID:16854972
- unc-101: (Nematoda Life Stage, RNA in situ) PMID:16854972
- unc-37: (Nematoda Life Stage, immunohistochemistry) PMID:9165118
- unc-54: (Nematoda Life Stage, expression assay) PMID:37254814
- unc-59: (Nematoda Life Stage, immunohistochemistry) PMID:15930113
- unc-60: (Nematoda Life Stage, immunohistochemistry) PMID:12679387
- unc-62: (Nematoda Life Stage, RT-PCR) PMID:12399316
- unc-85 (putative histone chaperone asf-1): (Nematoda Life Stage, expression assay) PMID:38608859; (Nematoda Life Stage, RNA in situ) PMID:18490010
- uri-1: (Nematoda Life Stage, northern) PMID:16436622
- usp-14: (Nematoda Life Stage, in situ reporter) PMID:27294288
- utx-1 (JmjC domain-containing protein): (Nematoda Life Stage, in situ reporter) PMID:21803287; (Nematoda Life Stage, in situ reporter) PMID:27602485
- vbh-1: (Nematoda Life Stage, western) PMID:17868112; (Nematoda Life Stage, northern) PMID:17868112; 1 more
- vrk-1: (Nematoda Life Stage, in situ reporter) PMID:26827901
- vsra-1: (Nematoda Life Stage, expression assay) PMID:36790166
- W03F9.2: (adult Ce, in situ reporter) PMID:22901814
- W05F2.3: (Nematoda Life Stage, in situ reporter) PMID:37497182; (Nematoda Life Stage, RNA in situ) PMID:16854972
- wago-1: (Nematoda Life Stage, in situ reporter) PMID:19800275; (Nematoda Life Stage, expression assay) PMID:36790166
- wago-4: (Nematoda Life Stage, expression assay) PMID:29769721; (Nematoda Life Stage, expression assay) PMID:36790166; 1 more
- wdr-46 (WD repeat-containing protein 46): (Nematoda Life Stage, in situ reporter) PMID:22240150
- wee-1.3: (embryo Ce, in situ reporter) PMID:25298536; (adult Ce, in situ reporter) PMID:25298536; 2 more
- wrn-1: (Nematoda Life Stage, immunohistochemistry) PMID:15115755; (Nematoda Life Stage, immunohistochemistry) PMID:22257160
- xnd-1: (all stages Ce, immunohistochemistry) PMID:26395476; (embryo Ce, in situ reporter) PMID:26395476; 3 more
- xnp-1 (Transcriptional regulator ATRX homolog): (Nematoda Life Stage, RNA in situ) PMID:15649460
- Y56A3A.22: (Nematoda Life Stage, in situ reporter) PMID:33547005
- Y56A3A.6: (Nematoda Life Stage, RNA in situ) PMID:16854972
- Y59E9AR.7: (Nematoda Life Stage, RNA in situ) PMID:16854972
- Y75B12B.1: (Nematoda Life Stage, in situ reporter) PMID:37497182
- zfp-1: (Nematoda Life Stage, immunohistochemistry) PMID:23263989
- zhit-3: (adult Ce, in situ reporter) PMID:22901814
- zipt-7.1: (Nematoda Life Stage, RT-PCR) PMID:29879108
- ZK795.2: (Nematoda Life Stage, RNA in situ) PMID:16854972
- znfx-1: (Nematoda Life Stage, expression assay) PMID:29769721
- ztf-7: (L4 larva Ce, in situ reporter) PMID:22901814
- zyg-8: (Nematoda Life Stage, immunohistochemistry) PMID:22956537
